Pathway: BIOCARTA_SKP2E2F_PATHWAY
Species: Rattus norvegicus
Database: MSigDB C2, Enrichment Map gene sets
Note: members projected from human orthologs

Genes (8):
E2f1 Skp2 Cdk2 Cul1 Ccna1 Ccne1 Rb1 Skp1
